GO term: gamma-aminobutyric acid transport
Species: Sus scrofa
Database: Gene Ontology annotations
Description: The directed movement of gamma-aminobutyric acid (GABA, 4-aminobutyrate), an amino acid which acts as a neurotransmitter in some organisms, into, out of or within a cell, or between cells, by means of some agent such as a transporter or pore.
Identifier: GO:0015812
Synonyms: 4-aminobutanoate transport; 4-aminobutyrate transport; GABA transport
Parent terms: is a amino acid transport; is a carboxylic acid transport; is a nitrogen compound transport
Child terms with annotated genes: gamma-aminobutyric acid secretion (1); gamma-aminobutyric acid import (1)
Aspect: biological process
Evidence codes: IBA biological aspect of ancestor; IEA electronic annotation

Genes annotated directly (1):
- SLC32A1 (solute carrier family 32 member 1): involved in, IBA

Genes annotated directly: involved in, IEA (6):
SLC6A1, SLC6A11, SLC6A12, SLC6A13, SLC6A6, SLC6A8

Further genes annotated to more specific terms (1):
- BEST1 (bestrophin 1)
